microRNA set: mitochondrion transport along microtubule (GO:0047497)
Species: Rattus norvegicus
Database: miEAA, GO Annotations indirect mature

microRNAs (2):
rno-miR-181d-3p, rno-miR-378a-3p
